Compound: PD091701
Species: Homo sapiens
Database: Probes & Drugs

Targets (4):
- ADORA1 (adenosine A1 receptor): biochemical pActivity 7.42; cellular pActivity 5.93
- ADORA2A (adenosine A2a receptor): biochemical pActivity 6.87; cellular pActivity 7.03
- ADORA2B (adenosine A2b receptor): cellular pActivity 8.52
- ADORA3 (adenosine A3 receptor): cellular pActivity 5.68
